GO term: proline dehydrogenase activity
Species: Mus musculus
Database: Gene Ontology annotations
Description: Catalysis of the reaction: L-proline + a quinone = (S)-1-pyrroline-5-carboxylate + a quinol + H+.
Identifier: GO:0004657
Synonyms: proline oxidase activity
Parent terms: is a oxidoreductase activity, acting on the CH-NH group of donors, quinone or similar compound as acceptor
Aspect: molecular function
Evidence codes: IBA biological aspect of ancestor; IEA electronic annotation; IMP mutant phenotype; ISO sequence orthology; ISS sequence or structural similarity

Genes annotated directly (2):
- Prodh (proline dehydrogenase): enables, IMP (occurs in mitochondrial inner membrane) PMID:1008803; IEA; ISS; IBA; 2 more
- Prodh2 (proline dehydrogenase (oxidase) 2): enables, IEA; ISS; ISO
